Organism: Homo sapiens
Source: MSigDB 2026.2.Hs, Human Phenotype Ontology

Members (20):
- COL17A1 (collagen type XVII alpha 1 chain)
- COL7A1 (collagen type VII alpha 1 chain)
- CYLD (CYLD lysine 63 deubiquitinase)
- DHRS3 (dehydrogenase/reductase 3)
- FERMT1 (FERM domain containing kindlin 1)
- ITGA6 (integrin subunit alpha 6)
- ITGB4 (integrin subunit beta 4)
- KRT14 (keratin 14)
- KRT5 (keratin 5)
- LAMA3 (laminin subunit alpha 3)
- LAMB3 (laminin subunit beta 3)
- LAMC2 (laminin subunit gamma 2)
- LIFR (LIF receptor subunit alpha)
- MMP1 (matrix metallopeptidase 1)
- OFD1 (OFD1 centriole and centriolar satellite protein)
- PLEC (plectin)
- PPOX (protoporphyrinogen oxidase)
- PTCH1 (patched 1)
- SMARCAD1 (SNF2 related chromatin remodeling ATPase with DExD box 1)
- TBC1D32 (TBC1 domain family member 32)

Gene list: HP_MILIA
Milia. Presence of multiple small cysts containing keratin (skin protein) and presenting as tiny pearly-white bumps just under the surface of the skin. [https://orcid.org/0000-0002-0736-9199]
Exact source: HP:0001056
